# GAPVD1

Organism: Homo sapiens
Source: miEAA, NPInter mature

microRNAs (81):
hsa-miR-656-3p, hsa-miR-499a-3p, hsa-miR-3133, hsa-miR-127-3p, hsa-miR-548s, hsa-miR-485-3p, hsa-miR-618, hsa-miR-4295, hsa-miR-3143, hsa-miR-223-3p, hsa-miR-524-3p, hsa-miR-1248, hsa-miR-26a-2-3p, hsa-miR-3171, hsa-miR-548x-3p, hsa-miR-4315, hsa-miR-26b-3p, hsa-miR-574-3p, hsa-miR-301b-3p, hsa-miR-3145-3p, hsa-miR-646, hsa-miR-186-3p, hsa-miR-1237-3p, hsa-miR-520d-3p, hsa-miR-144-3p,
hsa-miR-185-3p, hsa-miR-103a-2-5p, hsa-miR-518f-3p, hsa-miR-365b-3p, hsa-miR-545-3p, hsa-miR-150-3p, hsa-miR-7-1-3p, hsa-miR-3065-3p, hsa-miR-593-3p, hsa-miR-198, hsa-miR-1297, hsa-miR-142-3p, hsa-miR-616-3p, hsa-miR-302c-3p, hsa-miR-9-3p, hsa-miR-1264, hsa-miR-769-3p, hsa-miR-3156-5p, hsa-miR-3666, hsa-miR-875-3p, hsa-miR-26a-1-3p, hsa-miR-191-3p, hsa-miR-27a-3p, hsa-miR-148a-3p, hsa-miR-3116,
hsa-miR-32-3p, hsa-miR-148b-3p, hsa-miR-374b-3p, hsa-miR-3163, hsa-miR-548d-3p, hsa-miR-218-1-3p, hsa-miR-1324, hsa-miR-130b-3p, hsa-miR-145-3p, hsa-miR-27b-3p, hsa-miR-152-3p, hsa-miR-660-5p, hsa-miR-7-2-3p, hsa-miR-518c-3p, hsa-miR-373-3p, hsa-miR-495-3p, hsa-miR-587, hsa-miR-4302, hsa-miR-4269, hsa-miR-944, hsa-miR-570-3p, hsa-miR-3176, hsa-miR-301a-3p, hsa-miR-636, hsa-miR-130a-3p,
hsa-miR-365a-3p, hsa-miR-106b-3p, hsa-miR-576-3p, hsa-miR-942-5p, hsa-miR-216a-3p, hsa-miR-454-3p
